Organism: Homo sapiens
Source: Probes & Drugs

Targets (12):
- AMPC: biochemical pActivity 5.0
- SMN1 (survival of motor neuron 1, telomeric): biochemical pActivity 4.9
- TDP1 (tyrosyl-DNA phosphodiesterase 1): biochemical pActivity 4.55
- KDM4E (lysine demethylase 4E): biochemical pActivity 4.4
- TNKS (tankyrase): biochemical pActivity 6.1
- NPC1 (NPC intracellular cholesterol transporter 1): biochemical pActivity 5.25
- BCHE (butyrylcholinesterase): biochemical pActivity 6.52
- MAOA (monoamine oxidase A): biochemical pActivity 5.3
- RAB9A (RAB9A, member RAS oncogene family): biochemical pActivity 5.25
- MAOB (monoamine oxidase B): biochemical pActivity 5.98
- ACHE (acetylcholinesterase (Yt blood group)): biochemical pActivity 5.82
- POLB (DNA polymerase beta): biochemical pActivity 4.55

Compound: PD221286
